Zfp689
Mus musculus, miEAA, miRTarBase mature

microRNAs (14):
mmu-miR-3103-3p, mmu-miR-181a-5p, mmu-miR-181c-5p, mmu-miR-3089-5p, mmu-miR-342-3p, mmu-miR-692, mmu-miR-346-5p, mmu-miR-490-3p, mmu-miR-5113, mmu-miR-181b-5p, mmu-miR-377-3p, mmu-miR-3474, mmu-miR-338-3p, mmu-miR-181d-5p
